Organism: Homo sapiens
Source: miEAA, NPInter precursor

microRNAs (2):
- hsa-mir-30c-1
- hsa-mir-320a

microRNA set: ABI2
